microRNA set: mir-346
Species: Rattus norvegicus
Database: miEAA, miRBase Family precursor

microRNAs (1):
- rno-mir-346
